microRNA set: deoxyguanosine catabolic process (GO:0006161)
Species: Mus musculus
Database: miEAA, GO Annotations indirect mature

microRNAs (9):
mmu-miR-188-3p, mmu-miR-292a-5p, mmu-miR-3057-3p, mmu-miR-207, mmu-miR-712-5p, mmu-miR-692, mmu-miR-324-3p, mmu-miR-290a-5p, mmu-miR-1894-5p
